# ATP6V1B1

Organism: Homo sapiens
Source: Harmonizome dataset Hub Proteins Protein-Protein Interactions
Set type: hub protein
Association: protein-hub protein associations from aggregated protein-protein interaction data
Measurement: association by data aggregation

ATPase, H+ transporting, lysosomal 56/58kDa, V1 subunit B1. This gene encodes a component of vacuolar ATPase (V-ATPase), a multisubunit enzyme that mediates acidification of eukaryotic intracellular organelles. V-ATPase dependent organelle acidification is necessary for such intracellular processes as protein sorting, zymogen activation, receptor-mediated endocytosis, and synaptic vesicle proton gradient generation. V-ATPase is composed of a cytosolic V1 domain and a transmembrane V0 domain. The V1 domain consists of three A and three B subunits, two G subunits plus the C, D, E, F, and H subunits. The V1 domain contains the ATP catalytic site. The V0 domain consists of five different subunits: a, c, c', c'', and d. Additional isoforms of many of the V1 and V0 subunit proteins are encoded by multiple genes or alternatively spliced transcript variants. This encoded protein is one of two V1 domain B subunit isoforms and is found in the kidney. Mutations in this gene cause distal renal tubular acidosis associated with sensorineural deafness. [provided by RefSeq, Jul 2008] (NCBI Entrez Gene Database, 525)

Genes (233):
EXOC8, COQ6, PHB2, UBA1, RPN1, KIN, LSM12, NIP7, ABCC1, NUBP1, IPO5, MNAT1, ACTL6A, NDC1, WDHD1, POLR2B, ICE2, MOCS3, NPLOC4, SF3B1, ESF1, SACM1L, ACSL5, RUVBL2, COQ4,
FA2H, MED1, EDC3, RPA2, HLA-DPB2, TRAPPC1, PLRG1, PLEKHB1, VCP, CDC45, LSP1, RPL23A, TCIRG1, NABP1, PDB1, INO80, BTAF1, ATP6V1G2, CYP19A1, CNOT3, CPA2, TRAPPC2, FAU, BECN1, HSPBP1,
SURF4, MSH6, RBM22, CORD1, GPT2, RNR2, MSH3, GTPBP4, GID4, GET3, OXR1, LPIN3, ATP2C1, DNM1, IGKV1OR2-108, MRPS16, TSR1, ALG12, FUT2BP, GPAA1, MCM4, APEX2, SRF, LAP3, RCC1,
RRAGC, NUP188, RAD52, RFX1, MAF1, TRAPPC3, PDIA2, ATP6V1C1, MRPS35, ECM1, HEXIM1, FTH1, DTD1, CNOT1, GLI2, PIN4, DSN1, SPTLC2, RRP12, FAR1, HMGB2, YKT6, USP7, CDC27, SMC3,
TAF4, IST1, GET4, COG8, SUPT5H, PWP1, PTK2B, ABCC4, GPD2, SAI1, IDH2, UTP15, UPRT, STIP1, CYLD, MCM5, TEAD2, PWP2, MAML2, VSX2, AHSA1, ATP6V1F, SRP54, INHCAP, CD226,
PDCD11, EIF2AK4, SIL1, PPARD, MYH11, TTI2, MLST8, RNASE1, WDR36, HEATR1, MED14, PIM1, CTDSP1, DHX15, GCN1, VPS41, SAE1, PMM1, ADRM1, HMGB1, KAT2A, TRPC3, MOGS, AMN1, SLC1A2,
KDELR1, MAS1, ARFIP2, ADH1C, SYS1, RPL18A, AHSA2P, RTN1, PDX1, GDF5, NTHL1, MMS19, XPO1, TXNL4A, MSH2, MCM6, ABCC8, DEFA1, UBP1, STX18, CCR4, USP18, SKIC2, DDX23, DKC1,
UTP18, PYCR1, OLA1, RAD51, DPM1, COG4, SUPT6H, ARRB1, NRP1, MORF4L1, VTA1, CA1, NOP58, MMP3, EXOSC10, DUSP11, GSX1, TAP1, EXOC2, KRI1, BUB1B, CDC16, FCP1, EXOSC6, CSE1L,
NUP35, KCNJ4, TRMT61A, CCT3, FAM43A, SEC63, PITX2, ATP6V0D1, ART5, GLUD1, IBA57, MRPL22, RIC1, ATP6V1D, MED31, SPSB1, EXOC6, SLA, MRPL16, ATP6V1E1, SMARCC1, ERBB2, NUP133, CHTF18, EXOSC9,
FUT2, RPA1, UTP6, NUP107, ZNF410, MSMO1, RFC4, CYTH1

Link: http://www.ncbi.nlm.nih.gov/gene/525
